fumarate hydratase activity
Drosophila melanogaster, Gene Ontology annotations

Catalysis of the reaction: (S)-malate = fumarate + H2O.

Identifier: GO:0004333
Parent terms: is a hydro-lyase activity
Aspect: molecular function
Evidence codes: IBA biological aspect of ancestor; IEA electronic annotation; ISS sequence or structural similarity

Genes annotated directly (4):
- Fum1 (Fumarase 1): enables, IEA; ISS; IBA
- Fum2 (Fumarase 2): enables, IEA; ISS; IBA
- Fum3 (Fumarase 3): enables, IEA; IBA
- Fum4 (Fumarase 4): enables, IEA; IBA
